Wolf-Hirschhorn syndrome
Saccharomyces cerevisiae S288C, Alliance of Genome Resources disease annotations

A chromosomal deletion syndrome that is characterized by distinct craniofacial features, hypotonia and intellectual disability and has material basis in a hemizygous deletion of chromosome 4p16.3.

Identifier: DOID:0050460
Synonyms: 4p deletion syndrome; 4P PARTIAL MONOSOMY SYNDROME; 4p- Syndrome; CHROMOSOME 4p16.3 DELETION SYNDROME; chromosome 4p deletion syndrome; Chromosome 4p Monosomy
Parent terms: is a chromosomal deletion syndrome; is a Multiple Abnormalities
Evidence codes: IEA electronic annotation; IMP mutant phenotype; ISS sequence or structural similarity

Associated genes (2):
- MDM38 (ribosome-binding protein MDM38): implicated via orthology, IEA based on Letm1 (Dme) | implicated, IMP PMID:39082862; ISS based on LETM1 (Hsa) PMID:32139798; ISS based on LETM1 (Hsa) PMID:39082862
- YLH47 (Ylh47p): implicated, IMP PMID:39082862; ISS based on LETM1 (Hsa) PMID:39082862 | implicated via orthology, IEA based on Letm1 (Dme)
